Organism: Rattus norvegicus
Source: Reactome, Enrichment Map gene sets
Note: members projected from human orthologs

Genes (25):
- Snx3 (sorting nexin 3)
- Tmed5 (transmembrane p24 trafficking protein 5)
- Vps26a (VPS26 retromer complex component A)
- Vps29 (VPS29 retromer complex component)
- Vps35 (VPS35 retromer complex component)
- Wls (Wnt ligand secretion mediator)
- Wnt1 (Wnt family member 1)
- Wnt10a (Wnt family member 10A)
- Wnt10b (Wnt family member 10B)
- Wnt11 (Wnt family member 11)
- Wnt16 (Wnt family member 16)
- Wnt2 (Wnt family member 2)
- Wnt2b (Wnt family member 2B)
- Wnt3 (Wnt family member 3)
- Wnt3a (Wnt family member 3A)
- Wnt4 (Wnt family member 4)
- Wnt5a (Wnt family member 5A)
- Wnt5b (Wnt family member 5B)
- Wnt6 (Wnt family member 6)
- Wnt7a (Wnt family member 7A)
- Wnt7b (Wnt family member 7B)
- Wnt8a (Wnt family member 8A)
- Wnt8b (Wnt family member 8B)
- Wnt9a (Wnt family member 9A)
- Wnt9b (Wnt family member 9B)

Pathway: WNT ligand biogenesis and trafficking
Identifier: R-RNO-3238698.1
